velocity
Homo sapiens, Harmonizome dataset GeneRIF Biological Term Annotations

Set type: biological term
Association: gene-biological term associations from literature-supported statements describing functions of genes
Measurement: association by literature curation

Genes (77):
- ADIPOQ (adiponectin, C1Q and collagen domain containing)
- ADRB1 (adrenoceptor beta 1)
- AGT (angiotensinogen)
- AGTR1 (angiotensin II receptor type 1)
- AKT1 (AKT serine/threonine kinase 1)
- ANGPT1 (angiopoietin 1)
- ANGPT2 (angiopoietin 2)
- ANPEP (alanyl aminopeptidase, membrane)
- APOC2 (apolipoprotein C2)
- CACNA1A (calcium voltage-gated channel subunit alpha1 A)
- CDH2 (cadherin 2)
- CHEK1 (checkpoint kinase 1)
- CHKA (choline kinase alpha)
- COL1A1 (collagen type I alpha 1 chain)
- CRP (C-reactive protein)
- CST3 (cystatin C)
- CTF1 (cardiotrophin 1)
- CXCL12 (C-X-C motif chemokine ligand 12)
- CYBA (cytochrome b-245 alpha chain)
- CYP11B2 (cytochrome P450 family 11 subfamily B member 2)
- DIO2 (iodothyronine deiodinase 2)
- EDN1 (endothelin 1)
- F5 (coagulation factor V)
- FBLN1 (fibulin 1)
- FBN1 (fibrillin 1)
- FTO (FTO alpha-ketoglutarate dependent dioxygenase)
- GCSAM (germinal center associated signaling and motility)
- GH1 (growth hormone 1)
- GHR (growth hormone receptor)
- GUCA1A (guanylate cyclase activator 1A)
- HIF1A (hypoxia inducible factor 1 subunit alpha)
- HIF1AN (hypoxia inducible factor 1 subunit alpha inhibitor)
- IGF1 (insulin like growth factor 1)
- IGF2BP1 (insulin like growth factor 2 mRNA binding protein 1)
- IGFBP3 (insulin like growth factor binding protein 3)
- IL1B (interleukin 1 beta)
- KIF11 (kinesin family member 11)
- KIF1A (kinesin family member 1A)
- KIF5A (kinesin family member 5A)
- KLK3 (kallikrein related peptidase 3)
- LCAT (lecithin-cholesterol acyltransferase)
- LEP (leptin)
- MAPKAPK5 (MAPK activated protein kinase 5)
- MAPRE1 (microtubule associated protein RP/EB family member 1)
- MAPT (microtubule associated protein tau)
- MMP9 (matrix metallopeptidase 9)
- MTOR (mechanistic target of rapamycin kinase)
- MYO6 (myosin VI)
- NEFL (neurofilament light chain)
- NPPB (natriuretic peptide B)
- NPPC (natriuretic peptide C)
- NPR2 (natriuretic peptide receptor 2)
- NUMA1 (nuclear mitotic apparatus protein 1)
- PECAM1 (platelet and endothelial cell adhesion molecule 1)
- PLD1 (phospholipase D1)
- PNMT (phenylethanolamine N-methyltransferase)
- PPARG (peroxisome proliferator activated receptor gamma)
- PRC1 (protein regulator of cytokinesis 1)
- PTEN (phosphatase and tensin homolog)
- PTK2 (protein tyrosine kinase 2)
- PTPN11 (protein tyrosine phosphatase non-receptor type 11)
- RETN (resistin)
- RPS6KB1 (ribosomal protein S6 kinase B1)
- SCN5A (sodium voltage-gated channel alpha subunit 5)
- SELP (selectin P)
- SLC29A1 (solute carrier family 29 member 1 (Augustine blood group))
- SLC29A2 (solute carrier family 29 member 2)
- SLC29A4 (solute carrier family 29 member 4)
- SLC6A4 (solute carrier family 6 member 4)
- SOCS1 (suppressor of cytokine signaling 1)
- TIMP1 (TIMP metallopeptidase inhibitor 1)
- TNFRSF11B (TNF receptor superfamily member 11b)
- TNFRSF1B (TNF receptor superfamily member 1B)
- TTR (transthyretin)
- VEGFA (vascular endothelial growth factor A)
- VHL (von Hippel-Lindau tumor suppressor)
- VKORC1 (vitamin K epoxide reductase complex subunit 1)
